Regulation of Lipid Catabolic Process (GO:0050994)
Homo sapiens, Enrichr library GO Biological Process 2026

Set type: genes annotated to a Gene Ontology biological process
Resource: http://www.geneontology.org/

Genes (30):
ABCB11, ABCD1, ADRA2A, ADRB3, ALK, ANGPTL3, APOA2, APOA5, APOC1, APOC3, BSCL2, CIDEA, CIDEC, CLSTN3, ENDOU, HCAR1, HCAR2, HCAR3, HPGD, IL1B, INS, LONP2, PDE3B, PRKAA1, RARRES2,
SCARB2, SCT, SIRT6, TNF, TYSND1
